GO term: UDP-N-acetylglucosamine-lysosomal-enzyme N-acetylglucosaminephosphotransferase activity
Species: Gallus gallus
Database: Gene Ontology annotations
Description: Catalysis of the reaction: UDP-N-acetyl-D-glucosamine + lysosomal-enzyme D-mannose = UMP + lysosomal-enzyme N-acetyl-D-glucosaminyl-phospho-D-mannose.
Identifier: GO:0003976
Parent terms: is a phosphotransferase activity, for other substituted phosphate groups
Aspect: molecular function
Evidence codes: IBA biological aspect of ancestor; IEA electronic annotation

Genes annotated directly (2):
- DPAGT1 (dolichyl-phosphate N-acetylglucosaminephosphotransferase 1): enables, IEA
- GNPTAB (N-acetylglucosamine-1-phosphate transferase alpha and beta subunits): enables, IEA; IBA
